# MTF1 (metal regulatory transcription factor 1)

Organism: Homo sapiens
Source: ChEA3 tissue library, lymphatic
Content: genes co-expressed with the factor in samples of this tissue

Co-expressed genes (300):
FOXK1, RP11-175P13.3, RP1-76C18.1, COL9A1, ESYT3, MRPL37P1, PGPEP1L, NIFKP4, ANKRD34A, TCEA1P4, PLEKHA3P1, SPAST, SLC36A4, LIPN, AGBL3, GDPD1, NPM1P33, RPL7P32, RP11-39C10.1, G6PC2, KIF3A, RAB1C, ZNF850, RP11-488C13.1, HNRNPA3P4,
WIZP1, MTND5P24, TAGLN2P1, KRT8P48, GS1-124K5.12, MCEMP1, RP4-778K6.1, MXRA5Y, RP11-438L7.3, HIPK2, MAP3K2, WDR20, AC005488.11, NUS1P1, AC006014.8, ERVFRD-3, RP11-104G3.7, RPL5P4, UBAP2L, CCDC74BP1, XXBAC-BCX360G3.2, XXBAC-BPG554J19.2, XXBAC-BPG541D20.6, SMIM1, AREL1,
ATP8A2P2, AC007229.3, RP11-93O17.2, SYS1-DBNDD2, RP11-177C12.1, CAMK1D, HRH4, GPR157, RP11-290L1.4, ZBTB39, MTCO1P2, WIPF2, LLNLF-173C4.1, ZNF716, ZSCAN22, CDSN, HTN1, CH17-64J14.4, TMEM213, TPMTP1, PRSS27, DOK7, AC069368.3, SORT1, TMEM169,
LMTK2, DSTYK, C1orf52, IGLV1-36, MSS51, STK40, PRELID3A, TREM1, RLIMP2, SOS2, EMC3-AS1, SYN3, PLPPR3, SLC26A8, TESMIN, MBTPS2, ABC13-47656900H15.1, RP11-514O12.4, KREMEN1, UBE4B, ZNF230, PTAFR, SLC49A4, RNF20, BRD7P4,
GPR141, ASB18, RAB3D, ZNF177, VN1R2, RP11-680G24.4, TYW1B, PSTK, KLHL2P1, BRWD3, PHF21A, RASGRP4, TCP11L2, PPP1R14D, TMEM170B, ABHD12B, SLC30A6, RP11-124D2.7, OR7D2, BTBD7, CYP4F22, DOCK8-AS1, ANKRD33B, SIX3, RABGGTB,
RPRD2, RPL23AP7, EIF4A2, CHST11, UBAP2, RP11-212P7.1, C6orf132, AGO4, RSPH4A, GAPVD1, RNF24, ADGRE4P, H3P6, ASB1, ZNF106, SLC35E1, TMEM107, ZNF343, ST20, SLC16A12, UST, ZC3HAV1, MTND4LP21, WDR37, PALB2,
RP11-404J24.1, ZNF552, IRS2, AC018696.4, CH17-333M13.2, CCAR1, HSPE1P24, IBA57, AF196972.10, RP11-15J23.1, RP11-62L10.1, REM2, FOXF2, RP1-90J4.3, LLNLF-173C4.2, GALNT17, OR5D15P, OR4Q2, GPN3P1, ZNF2, RP11-89A16.1, UBN2, RP11-12D5.6, CTD-2127O16.2, OR4A7P,
IL6R, ZBTB7A, PIGHP1, CYP4A44P, AC073464.6, EIF4EBP2P3, IGHV3-50, RP11-421N10.1, CXCL1P1, AC005609.2, FTLP19, AC103563.6, RP11-323K10.1, MTND2P39, CTD-3216D2.4, RP11-744J10.2, MTND6P14, COX6B1P7, PHB1P17, AC009237.4, RP11-148O7.2, RP11-863N1.4, LARP7P4, C1DP1, CYP4A43P,
ELP4, LSM6P2, OR51A6P, RP11-386D6.3, USP17L21, CEP104, VN1R25P, OR5J7P, MTND6P20, NENFP3, HSPA8P17, RP11-231C14.8, USP17L12, RP11-338I24.1, IGHVIII-26-1, KRTAP9-10P, RARRES2P7, MAGEA13P, RP11-463J7.1, MTND3P24, RP1-274L7.3, RP11-291O7.1, RP13-526J3.1, RPL18AP17, RP1-37N7.6,
NDUFB2P1, AP002530.2, RP11-790I12.3, KRTAP13-5P, RRAGB, OR6C5P, RP11-170L3.6, SNRPGP16, OR9L1P, RP4-775C13.3, AC006133.3, RP4-562D20.2, CTD-2206G10.2, RP11-420H19.2, RP11-386B1.1, RNF138P2, RP4-775C13.2, PTMAP6, OR5W1P, FRG2MP, POU5F1P7, SNRPGP7, TOMM22P6, OR5BL1P, AF277315.19,
OR4A48P, DORIP1, EFL1P1, CTD-2194M22.1, BOD1P2, OR4A40P, GNL3, OR4A18P, RP4-777G9.1, RP11-312B18.1, MTATP6P21, RP11-467L19.6, RP11-183C12.1, TXNL1P1, CST2P1, RP11-226P1.1, OR5BN1P, OR4R1P, RP11-490P13.2, RP11-345I18.6, MTND2P25, RP11-390F10.3, RP11-554L12.2, RP11-654C22.1, RP11-332E19.1,
TMC5, AC103563.3, RP11-745K9.2, RP11-397K18.1, PRDX3P3, PIGPP4, PHACTR4, RP1-107N3.2, FSD2, IGHVIII-47-1, AP000949.1, MRPS5P3, RP11-289E15.1, OR5AC1, CRB3P1, AC114755.2, SLC20A1P3, RP11-384D10.1, CTD-2006C1.13, EIF4A1P12, RP11-280K24.6, NTF6G, OR5AL2P, RP1-57E3.1, RP11-12D5.3
